mmu-miR-412-5p
Mus musculus, Enrichr library TargetScan microRNA 2017

Set type: predicted targets of a microRNA
Resource: http://www.targetscan.org/

Genes (172):
Abcc9, Abhd2, Adam10, Adamts9, Agap1, Akap7, Ampd2, Arf3, Arpc2, Arrb1, Atxn7l3b, Bri3bp, Bsn, C14ORF180, C1ORF116, C1ORF21, C22ORF46, C6ORF15, Camk2b, Capzb, Ccn4, Cdc42bpb, Cdk6, Cdyl2, Cep72,
Cers1, Chrna4, CHURC1-FNTB, Clybl, Coro1c, Cplx2, Creb1, Cttnbp2nl, Cux1, Cx3cl1, CXORF40A, Cyb5b, Dhx15, Diaph1, Diras2, Dlc1, Dlx1, Dlx5, Dnajb12, Dnal1, Dok7, Dph3, Dph7, Dusp6, Dynlt3,
Enc1, Extl1, Fam107b, Fam3c, Fam53c, Fastkd2, Fat2, Fndc3b, Fnip1, Fntb, Fos, Foxk1, Frmpd4, Fxyd6, G6pc3, Gapt, Gpd1l, Gprin1, Gria4, Helz, Hey1, Hhipl1, Hk2, Hmga2, Hmgn1,
Id4, Igfbp5, Il10rb, Itfg2, Itprip, Katnal1, Kcnd2, Kcnk6, Kdelr1, Kdm5a, Khk, Lifr, Lif, Lmln, Lrrc42, Map2k6, Mga, Mier1, Mks1, Moxd1, Mrpl57, Myo5b, N4bp1, Ncmap, Nfib, Nnat,
Nsd1, Ntrk3, Paqr8, Paxip1, Pcdh10, Pcmtd1, Pdgfc, Per1, Pgghg, Pgr, Plekhf2, Plscr4, Podn, Polr1h, Ppm1a, Ppp1r12b, Prkaa1, Prkca, Prkci, Pkd2, Prkn, Prpsap1, Cap1, Rem1, Retnlb,
Rgs7bp, Rhbdd1, Rrn3, S1pr3, Samd12, Samd4, Satb2, Scrt1, Sdhd, Sema6b, Setbp1, Sf3b5, Shank2, Slc2a13, Slco3a1, Smim12, Snap29, Socs4, Spag9, Sprn, St6galnac1, St8sia1, Sumo1, Syk, Tbkbp1,
Tenm1, Tfap4, Tmem51, Tnrc6b, Trim32, Tspan11, Uros, Vangl1, Vapa, Vgll4, Vps37a, Xpo1, Xpr1, Zc2hc1a, Zdhhc21, Zfp106, Zfp518b, Zfp629, Zic1, Zmat3, ZNF605
